Organism: Homo sapiens
Source: GenCC gene-disease validity submissions

Genes (1):
- CNNM2 (cyclin and CBS domain divalent metal cation transport mediator 2): supportive (autosomal dominant, Orphanet) PMID:33600043

Disease: primary hypomagnesemia-generalized seizures-intellectual disability-obesity syndrome
Identifier: MONDO:0850087
